GO term: motor behavior
Species: Drosophila melanogaster
Database: Gene Ontology annotations
Description: The specific neuromuscular movement of a single organism in response to external or internal stimuli.
Identifier: GO:0061744
Parent terms: is a behavior
Aspect: biological process
Evidence codes: IMP mutant phenotype

Genes annotated directly (1):
- Vlet (Valette): involved in, IMP PMID:28949413
